KLF8 (KLF transcription factor 8)
Homo sapiens, ChEA3 tissue library, other lower GI

Content: genes co-expressed with the factor in samples of this tissue

Co-expressed genes (300):
ZBTB10, KATNBL1, UBN2, NAALAD2, KCNG3, CHORDC1, ZNF253, RUFY3, SERINC5, ZNF37BP, VNN3P, CTD-2062A1.2, LONRF1, SLF2, WDR35, DPY19L2P1, KRR1P1, RP11-474D14.2, AACSP1, AKAP19, AC007000.10, MTCYBP14, ZNF626, TAS2R20, KANSL1L,
ASB4, TDRD6, RUFY2, ZNF248, PAN3, CBR4, CDH12P2, GABRP, POLI, MTMR7, ATP2C1, ALG10B, SFPQ, ZNF107, DYNC2LI1, PPM1L, PDE6C, PCDHB12, AVPR1A, MFAP3L, CCDC117, SHC4, SAMD3, NUDT13, ZFYVE16,
TMEM165, MYSM1, RC3H2, GGNBP1, UBE2W, RXFP1, RP11-192M23.1, WHAMMP2, CLHC1, FNBP4, RORA, DHX36, DELEC1, CEP44, EFCAB7, ZBTB1, ZNF624, RSPRY1, RP1-224A6.8, ZNF443, IGSF11, ZNF217, IKZF5, TEX35, DPY19L1P1,
ZKSCAN1, CLK4, USP47, N4BP2L2, DMTF1, IFT80, ANGEL2, TRIM33, TRAPPC6B, ZNF441, BNIP3P17, SYT14, TRMT13, PCMTD1, SPRY3, OR1H1P, ZNF662, PIGA, INSL4, ZNF572, ZBED8, ZNF680, MTX3, RP11-64D22.1, IVNS1ABP,
PPM1B, FAM199X, PIK3R1, APPBP2, SCAF11, WDR5B, GCSAML, ARHGAP20, WDSUB1, EFCAB13, SMC6, MSANTD2, RAD54B, CTD-2331H12.5, SLC33A1, VEZT, CTC-493P15.2, CHIC1, DPY19L2, AMD1, MOB1B, ZPBP2, NAPG, ALG13, TAS2R14,
NUFIP2, THOC1, ALG6, TCAIM, FAM185BP, CEP95, STAM2, RNF180, SECISBP2L, BNIP3P26, ZNF621, USP9YP21, AL596220.1, CLK1, TASOR, ZFP28, SPATA31G1, ZNF667, ZNF841, PRKAA2, PIGN, CTD-2623N2.3, TP53INP1, GTF2H2C_2, TUBE1,
PAPOLA, OR11A1, NR2C1, RANBP6, PLCL1, TIGD7, ELK4, ACSS3, SEPTIN14, TRNT1, CD24, BCLAF1, EMC2, GPCPD1, GOLGA8J, RANBP2, DCAF17, TBCK, ZMYM2, RP3-382I10.7, CATSPERE, BNIP3P39, LARP4, MAP4K3, PRTG,
DDX17, ZNF84, MFN1, EPS15, ZNF37A, AL354822.1, ARFIP1, ZNF736, BMAL1, FAM120C, CALM2P2, FNTA, ZNF737, RP11-219A15.1, CAPZA2, CEP85L, ERI1, ZNF182, NAA50, ZNF709, DDX6, RP11-526D8.11, LECT2, NPIPB9, OGA,
CARF, PLEKHH2, KRABD5, SINHCAF, RANBP3L, HSPE1P26, TTC14, ANKRD61, SMC5, PCMTD2, GOLT1B, FGFR1OP2, LEPR, HTRA4, PFN1P2, MAP4K5, TIA1, HOOK3, ARL6, ZNF117, CMTM6, CBFB, RP11-995C19.2, CERT1, ADAM22,
GPR180, B3GNT2, RP4-800G7.3, PP2D1, SPIN3, RP11-632K20.7, JMY, REV3L, ETAA1, DEFB122, YIPF6, AASS, SYNCRIP, CCNYL2, TMEM260, GNPTAB, PEX3, EIF4E, RP11-536L3.4, AC008914.1, AC026348.1, GTF2A1, WDR19, TECRL, GSAP,
RP1-290F12.3, GPR135, RP11-29O13.1, S100PBP, RP11-488L18.4, ZMYM5, KLHL2, HACE1, ZNF83, NSD3, MICU3, CCNT2, PARPBP, CEP43, SPDYA, SAR1A, RNF146, RBAK, ZNF493, ZBTB26, SOX5, IGIP, KCNV1, KLHL7, TRIM23,
ZNF25, VN1R83P, TAFA2, USP45, SNX14, ZNF75D, HSDL1, ZNF93, TSSK4, PMP2, KLRC1, LRRC70, FANCM, RP11-437B10.1, MTR, OXR1, FAM151B, TMEM167A, STK3, POC1B, SLC66A3, DNM1L, ERGIC2, TLCD4-RWDD3, CCDC82
